ETV6 (ETS variant transcription factor 6) (part 2 of 2)
Homo sapiens, TFLink, small- and large-scale evidence

Targets, continued:
MSGN1, MSH5, MSH6, MSI2, MSL3, MSMP, MSRA, MSRB1, MT-ATP6, MT-ATP8, MT-CO1, MT-CO2, MT-CO3, MT-CYB, MT-ND1, MT-ND3, MT-ND4, MT-ND4L, MT-ND5, MT-ND6, MTAP, MTCH2, MTCL2, MTERF1, MTERF4,
MTF1, MTF2, MTFR2, MTG1, MTG2, MTHFD1L, MTHFD2, MTIF2, MTIF3, MTMR11, MTMR14, MTMR4, MTMR9, MTO1, MTOR, MTPAP, MTPN, MTRES1, MTRF1, MTRF1L, MTRFR, MTRNR2L3, MTTP, MTUS1, MTUS2,
MTX2, MTX3, MUC1, MUC20, MUL1, MUS81, MVB12A, MVP, MX1, MX2, MXD4, MYB, MYBBP1A, MYBL1, MYC, MYCBP2, MYD88, MYEOV, MYG1, MYL11, MYL12A, MYL12B, MYL4, MYL6B, MYLIP,
MYNN, MYO19, MYO1B, MYO1C, MYO1G, MYO5B, MYO5C, MYO7B, MYO9A, MYO9B, MYOF, MYOM2, MYOM3, MZB1, MZF1, N4BP2, N4BP2L1, N4BP3, NAA20, NAA35, NAA60, NAB1, NAB2, NABP1, NACA,
NACA2, NACC1, NADK, NAE1, NAGK, NAGPA, NAMPT, NANOS1, NANOS3, NAP1L1, NAPA, NASP, NAT1, NAT10, NAV2, NBN, NBPF1, NBPF12, NBR1, NCAPD2, NCAPG2, NCBP1, NCBP2, NCBP2AS2, NCBP3,
NCEH1, NCF2, NCF4, NCKAP1L, NCKAP5L, NCOA2, NCOA3, NCOA5, NCOA7, NCOR2, NCR2, NCR3, NCSTN, NDE1, NDFIP2, NDRG1, NDST1, NDST2, NDUFA13, NDUFA2, NDUFA6, NDUFA9, NDUFAB1, NDUFAF1, NDUFAF3,
NDUFAF4, NDUFAF5, NDUFAF6, NDUFAF7, NDUFB1, NDUFB10, NDUFB3, NDUFB7, NDUFB9, NDUFC1, NDUFC2, NDUFC2-KCTD14, NDUFS1, NDUFS2, NDUFS3, NDUFS7, NDUFV2, NECAB3, NECAP2, NECTIN2, NEDD1, NEDD4, NEDD4L, NEDD8, NEDD8-MDP1,
NEDD9, NEGR1, NEIL1, NEIL2, NEK4, NEK6, NEK8, NEK9, NELFB, NELFE, NEMF, NEMP1, NEO1, NES, NEU4, NEURL2, NEUROG2, NFAT5, NFATC1, NFE2L2, NFIB, NFIX, NFKB1, NFKB2, NFKBIA,
NFKBID, NFKBIE, NFKBIL1, NFKBIZ, NFS1, NFX1, NFXL1, NFYA, NFYC, NGRN, NHERF1, NHLRC2, NHLRC3, NIBAN1, NIBAN3, NICN1, NID1, NIF3L1, NIFK, NIN, NINJ1, NINJ2, NIP7, NIPBL, NIT1,
NKAIN1, NKAP, NKAPD1, NKAPL, NKG7, NKIRAS1, NLE1, NLRC3, NLRP12, NLRP3, NME1, NME2, NME3, NME7, NME8, NMI, NMNAT1, NMRK1, NMT2, NOC3L, NOC4L, NOD2, NOL10, NOL11, NOL12,
NOL4L, NOL7, NOL8, NOL9, NOLC1, NOM1, NOP10, NOP16, NOP53, NOP58, NOS3, NOSIP, NOTCH1, NOTCH4, NOXA1, NOXO1, NPAS1, NPAT, NPB, NPHP4, NPL, NPLOC4, NPRL2, NPW, NQO1,
NR1D1, NR1H2, NR1H3, NR2F2, NR2F6, NR3C1, NR4A2, NR5A1, NR6A1, NRAS, NRDC, NRF1, NRG4, NRIP1, NRL, NRP2, NRROS, NRXN3, NSA2, NSD3, NSFL1C, NSL1, NSMAF, NSMCE1, NSMCE2,
NSMCE3, NSMF, NSUN2, NSUN3, NSUN4, NSUN5, NSUN6, NT5C, NT5C2, NTMT1, NTNG1, NUB1, NUBPL, NUCB2, NUCKS1, NUDCD3, NUDT1, NUDT13, NUDT15, NUDT16L1, NUDT2, NUDT3, NUDT5, NUDT7, NUDT9,
NUF2, NUFIP1, NUFIP2, NUP107, NUP153, NUP155, NUP160, NUP210, NUP214, NUP42, NUP54, NUP58, NUP88, NUTF2, NUTM1, NXF1, NXT2, NYAP1, OAS1, OAS2, OAS3, OBI1, OCC1, OCEL1, OCIAD1,
OCIAD2, ODAD1, ODAD3, ODAD4, ODC1, ODR4, OFD1, OGFOD3, OGFR, OGFRL1, OGG1, OGT, OLA1, OLAH, OLFML3, OMA1, OPA1, OPRL1, OPTN, OR14A16, ORAI3, ORC2, ORC3, ORC4, ORC5,
ORMDL1, ORMDL3, OSBPL11, OSBPL3, OSBPL9, OSGEP, OSGEPL1, OSGIN2, OST4, OTUB1, OTUD1, OTUD4, OTUD5, OTUD7B, OTULIN, OVCA2, OXCT1, OXLD1, P2RX1, P2RX4, P2RX5, P2RX6, P2RY10, P2RY11, P2RY12,
P2RY6, P2RY8, P3H1, P3H2, P3H4, P4HA1, P4HB, PA2G4, PAAF1, PAAT, PABIR2, PABPC4, PACC1, PACS1, PACSIN1, PACSIN2, PAFAH2, PAK1IP1, PAK2, PALB2, PALD1, PALM2AKAP2, PAN3, PANK2, PANX1,
PAOX, PAPOLA, PAPOLG, PAQR4, PAQR8, PARD6B, PARG, PARK7, PARL, PARM1, PARN, PARP1, PARP10, PARP12, PARP14, PARP15, PARP16, PARP2, PARP4, PARP6, PARP8, PARP9, PARVB, PASK, PATZ1,
PAX5, PAXBP1, PAXIP1, PAXX, PBRM1, PBX2, PC, PCBD2, PCBP1, PCBP2, PCCB, PCDHGA10, PCED1A, PCED1B, PCF11, PCGF2, PCID2, PCK1, PCLAF, PCM1, PCNP, PCSK7, PCYT1A, PDAP1, PDCD1,
PDCD11, PDCD1LG2, PDCD2, PDCD6, PDCL, PDE11A, PDE12, PDE4A, PDE4B, PDE4D, PDE6D, PDE8A, PDF, PDIA4, PDK1, PDK2, PDLIM2, PDLIM4, PDLIM5, PDLIM7, PDS5B, PDSS1, PDXK, PDZRN3, PEA15,
PEAK1, PECR, PEMT, PEX11B, PEX12, PEX13, PEX2, PEX3, PEX6, PFAS, PFDN2, PFDN4, PFKFB1, PFKL, PFKM, PFKP, PFN1, PFN4, PGAP1, PGAP3, PGAP4, PGBD2, PGBD4, PGGHG, PGGT1B,
PGK1, PGPEP1, PGS1, PHACTR2, PHB2, PHC3, PHF1, PHF11, PHF14, PHF19, PHF2, PHF21B, PHF23, PHF24, PHGDH, PHIP, PHKB, PHLDA1, PHOSPHO1, PHRF1, PHTF1, PHTF2, PIAS4, PIBF1, PICALM,
PIERCE2, PIGB, PIGBOS1, PIGC, PIGG, PIGL, PIGM, PIGO, PIGS, PIGT, PIGV, PIGW, PIGX, PIH1D2, PIK3CA, PIK3CD, PIK3CG, PIK3R1, PIK3R2, PIK3R5, PIK3R6, PIKFYVE, PIM1, PIN1, PINX1,
PIP4P1, PIP4P2, PIP5K1A, PIP5K1B, PIPOX, PISD, PITPNM1, PKHD1L1, PKIG, PKM, PKMYT1, PKN1, PLA1A, PLA2G12A, PLA2G15, PLA2G6, PLAAT3, PLAC8, PLAT, PLAU, PLCB1, PLCD3, PLCG2, PLCL2, PLCXD2,
PLD3, PLD4, PLEC, PLEK, PLEKHA2, PLEKHA3, PLEKHA4, PLEKHA8, PLEKHG1, PLEKHG2, PLEKHM1, PLEKHM3, PLEKHO2, PLGRKT, PLK3, PLK4, PLPP3, PLPP6, PLPPR3, PLS1, PLSCR1, PLSCR2, PLXNC1, PM20D2, PMAIP1,
PMCH, PMEPA1, PMFBP1, PML, PMM1, PMM2, PMPCA, PMS1, PNKP, PNO1, PNOC, PNP, PNPLA1, PNPLA4, PNPLA8, PNPT1, PNRC1, PNRC2, POC1A, POC1B, POC1B-GALNT4, POC5, POFUT3, POGK, POLA2,
POLB, POLD4, POLDIP2, POLDIP3, POLE, POLG, POLG2, POLI, POLM, POLR1C, POLR1H, POLR2A, POLR2C, POLR2E, POLR2H, POLR2L, POLR2M, POLR3A, POLR3B, POLR3C, POLR3D, POLR3E, POM121, POMP, POMT1,
PON2, POP4, POPDC2, POU2AF1, POU2F1, PPA2, PPAN, PPCDC, PPEF1, PPFIA3, PPFIBP2, PPID, PPIH, PPIL1, PPIL2, PPIL3, PPIL4, PPIL6, PPIP5K2, PPM1A, PPM1D, PPM1E, PPM1F, PPM1G, PPM1K,
PPM1L, PPM1M, PPME1, PPP1CA, PPP1CC, PPP1R10, PPP1R11, PPP1R12C, PPP1R13L, PPP1R14A, PPP1R14B, PPP1R15A, PPP1R15B, PPP1R16A, PPP1R16B, PPP1R18, PPP1R21, PPP1R35, PPP1R3B, PPP1R3D, PPP1R8, PPP1R9B, PPP2CB, PPP2R1A, PPP2R3C,
PPP2R5A, PPP2R5C, PPP2R5E, PPP3CB, PPP3R1, PPP4C, PPP4R1, PPP4R3A, PPP4R3B, PPP5D1P, PPP6C, PPP6R1, PPP6R3, PPT2, PRADC1, PRAME, PRCC, PRCP, PRDM1, PRDM10, PRDM16, PRDM2, PRDM4, PRDM8, PRDX1,
PRDX5, PRELID2, PRELID3B, PREX1, PRICKLE2, PRICKLE4, PRIM2, PRIMPOL, PRKAB1, PRKAB2, PRKACA, PRKACB, PRKAG1, PRKAG2, PRKCB, PRKCD, PRKCE, PRKCH, PRKCSH, PRKD2, PRKDC, PRKRIP1, PRLR, PRMT6, PRND,
PRORP, PROS1, PROSER1, PRP4K, PRPF18, PRPF3, PRPF38B, PRPF40A, PRPF40B, PRPF6, PRPSAP1, PRR14L, PRR15L, PRR18, PRR3, PRRG2, PRRT1, PRSS22, PRXL2B, PSCA, PSD, PSD4, PSEN1, PSIP1, PSMA1,
PSMA5, PSMA6, PSMB10, PSMB3, PSMB4, PSMB6, PSMB8, PSMB9, PSMC1, PSMC2, PSMC3IP, PSMC6, PSMD11, PSMD12, PSMD13, PSMD14, PSMD3, PSMD5, PSMD6, PSMD7, PSMD9, PSME3, PSMF1, PSMG1, PSMG3,
PSPH, PSTK, PTAFR, PTBP3, PTCH1, PTDSS1, PTEN, PTGER1, PTGER4, PTGES2, PTGES3L, PTGR3, PTK2, PTK2B, PTK6, PTOV1, PTP4A1, PTP4A2, PTPA, PTPN1, PTPN11, PTPN18, PTPN2, PTPN22, PTPN4,
PTPN6, PTPN7, PTPRC, PTPRE, PTPRG, PTPRO, PTRH2, PUDP, PUM1, PUM2, PUM3, PURB, PUS1, PUS10, PUS7L, PUSL1, PVRIG, PWP2, PWWP2A, PXK, PXMP2, PXT1, PYCARD, PYCR3, PYGB,
PYGO2, PYM1, PYROXD1, PYURF, QARS1, QNG1, QRFP, QRICH1, QSER1, R3HCC1, R3HDM1, R3HDM2, RAB11A, RAB11B, RAB11FIP1, RAB12, RAB13, RAB20, RAB21, RAB27A, RAB2B, RAB30, RAB34, RAB39A, RAB3GAP2,
RAB3IL1, RAB42, RAB4B, RAB5A, RAB5C, RAB5IF, RAB7A, RAB8B, RABEP2, RABEPK, RABGAP1L, RABGEF1, RABGGTA, RABL6, RAC1, RAC2, RACK1, RAD1, RAD17, RAD23A, RAD50, RAD51B, RAD51C, RAD51D, RAD52,
RAD9A, RAD9B, RAE1, RAG1, RAI1, RAI14, RALA, RALB, RALGAPA1, RALGDS, RALGPS1, RAMAC, RANBP1, RANBP2, RANBP9, RANGAP1, RAP1GAP, RAP2C, RAPGEF1, RAPGEF3, RAPGEF6, RAPH1, RARA, RARS1, RARS2,
RASA1, RASGEF1B, RASGRP1, RASGRP2, RASGRP3, RASGRP4, RASIP1, RASSF3, RASSF4, RASSF5, RB1, RBBP4, RBBP5, RBCK1, RBIS, RBKS, RBL1, RBM15, RBM17, RBM22, RBM25, RBM3, RBM33, RBM34, RBM38,
RBM39, RBM42, RBM43, RBM45, RBM47, RBM7, RBMS3, RBP1, RBPJ, RBPMS, RBSN, RC3H1, RC3H2, RCAN1, RCBTB1, RCBTB2, RCC1, RCC2, RCCD1, RCHY1, RCOR1, RCOR3, RCSD1, RDH13, RECQL,
REEP2, REEP5, REL, REPIN1, REPS1, RER1, RERE, RESF1, REV3L, REX1BD, REXO4, REXO5, RFC1, RFC2, RFESD, RFFL, RFK, RFTN1, RFX1, RFX3, RFX5, RFXANK, RGCC, RGL1, RGL2,
RGL4, RGMB, RGP1, RGS1, RGS10, RGS12, RGS14, RGS16, RGS19, RGS20, RGS3, RGS5, RGS9, RHBDD1, RHBDD2, RHBDF1, RHBDF2, RHBDL3, RHCG, RHEB, RHEBL1, RHEX, RHOBTB3, RHOC, RHOF,
RHOG, RHOH, RHOT2, RIC1, RIC8A, RIC8B, RICTOR, RIF1, RIGI, RILP, RILPL2, RIMOC1, RIMS2, RIN2, RIN3, RING1, RINL, RINT1, RIOK1, RIOK3, RIPK1, RIPOR1, RIPOR2, RIPOR3, RLIM,
RMC1, RMDN1, RMDN2, RMI2, RMND1, RMND5B, RNASE11, RNASE4, RNASE6, RNASEH1, RNASET2, RND1, RND2, RNF11, RNF115, RNF122, RNF126, RNF13, RNF138, RNF14, RNF144B, RNF145, RNF146, RNF149, RNF157,
RNF166, RNF168, RNF183, RNF185, RNF19A, RNF20, RNF213, RNF214, RNF216, RNF222, RNF25, RNF32, RNF38, RNF4, RNF41, RNF43, RNF44, RNF8, RNFT1, RNFT2, RNGTT, RNPEP, RNPEPL1, RNPS1, RO60,
ROMO1, RPA3, RPAIN, RPAP1, RPF1, RPL10A, RPL11, RPL12, RPL13, RPL15, RPL18, RPL21, RPL23, RPL24, RPL26, RPL27, RPL27A, RPL28, RPL29, RPL3, RPL30, RPL31, RPL32, RPL34, RPL36,
RPL36A, RPL36A-HNRNPH2, RPL36AL, RPL37, RPL38, RPL39, RPL39L, RPL3L, RPL4, RPL41, RPL5, RPL6, RPLP0, RPN1, RPP38, RPRD2, RPS10, RPS10-NUDT3, RPS12, RPS13, RPS14, RPS15, RPS15A, RPS16, RPS17,
RPS18, RPS19, RPS19BP1, RPS20, RPS25, RPS26, RPS27, RPS27L, RPS29, RPS3, RPS3A, RPS4X, RPS6, RPS6KA1, RPS6KA2, RPS6KB1, RPS7, RPS9, RPSA, RRAGA, RRAGB, RRAGC, RRM2B, RRP1, RRP15,
RRP1B, RRS1, RSAD1, RSAD2, RSBN1, RSF1, RSL1D1, RSL24D1, RSPH14, RSPH6A, RSPO2, RSU1, RTCA, RTCB, RTEL1, RTEL1-TNFRSF6B, RTF2, RTL10, RTN4, RTN4R, RTP4, RTRAF, RTTN, RUBCNL, RUFY3,
RUMY2, RUNX1, RUNX3, RUSF1, RUVBL1, RWDD1, RXYLT1, RYR1, RYR2, S100A11, S100PBP, S1PR1, S1PR4, SAA1, SAAL1, SACK1A, SACK1D, SACM1L, SAE1, SALL4, SAMD10, SAMD3, SAMD4A, SAMD4B, SAMD9,
SAMSN1, SAP30L, SAPCD2, SAR1A, SAR1B, SART1, SASH3, SASS6, SAT1, SAV1, SAXO1, SBNO1, SBNO2, SBSPON, SC5D, SCAF11, SCAF8, SCAI, SCAMP1, SCAMP4, SCAND1, SCAP, SCARB1, SCARB2, SCARF1,
SCG3, SCGB2B2, SCIMP, SCLY, SCMH1, SCN8A, SCN9A, SCNM1, SCNN1G, SCO1, SCO2, SCP2, SCRIB, SCRN3, SCRT2, SCYGR10, SCYL2, SCYL3, SDAD1, SDC3, SDCBP2, SDCCAG8, SDE2, SDF2, SDF4,
SDHA, SDHAF2, SDHAF3, SDHD, SDSL, SEC11A, SEC13, SEC14L1, SEC14L5, SEC22B, SEC23B, SEC24A, SEC24C, SEC24D, SEC31A, SEC62, SEC63, SECISBP2, SECISBP2L, SEH1L, SEL1L, SELE, SELENOH, SELENON, SELENOT,
SELENOW, SELL, SELPLG, SEMA4B, SEMA4C, SEMA4D, SEMA6A, SEMA6B, SEMA7A, SENP1, SENP7, SEPHS1, SEPTIN1, SEPTIN11, SEPTIN2, SEPTIN5, SEPTIN9, SERBP1, SERF2, SERINC4, SERINC5, SERP1, SERPINB1, SERPINB2, SERPINB9,
SERPINE1, SERPINH1, SERTAD2, SESN2, SETBP1, SETD1B, SETD7, SETD9, SETDB1, SETDB2, SETX, SEZ6, SEZ6L, SF1, SF3A3, SF3B2, SF3B4, SF3B5, SF3B6, SFI1, SFSWAP, SFT2D1, SFT2D3, SFTA2, SFXN2,
SGK1, SGK3, SGMS1, SGO1, SGO2, SGPP2, SH2B1, SH2B3, SH2D3A, SH2D4B, SH3BGRL3, SH3BP1, SH3BP2, SH3BP5L, SH3GL1, SH3KBP1, SH3RF1, SH3TC1, SHISA5, SHKBP1, SHLD1, SHLD2, SHLD3, SHOC1, SHOC2,
SHQ1, SIAH1, SIAH2, SIDT1, SIGLEC10, SIGLEC12, SIGLEC15, SIGLEC6, SIGLECL1, SIK2, SIKE1, SIPA1, SIPA1L1, SIRPB1, SIRPB2, SIRPG, SIRT1, SIRT5, SIRT6, SKIC2, SKIC8, SKIL, SLAIN1, SLAMF1, SLAMF6,
SLAMF7, SLC11A2, SLC12A2, SLC12A8, SLC15A3, SLC15A4, SLC16A13, SLC16A3, SLC16A6, SLC16A7, SLC17A5, SLC17A7, SLC18A1, SLC18B1, SLC1A1, SLC1A4, SLC1A5, SLC20A1, SLC20A2, SLC22A14, SLC22A23, SLC22A5, SLC23A2, SLC24A1, SLC25A1,
SLC25A14, SLC25A15, SLC25A16, SLC25A19, SLC25A23, SLC25A32, SLC25A33, SLC25A38, SLC25A39, SLC25A40, SLC25A44, SLC25A45, SLC25A46, SLC25A47, SLC25A5, SLC25A51, SLC25A53, SLC26A11, SLC26A2, SLC26A6, SLC27A2, SLC27A4, SLC27A5, SLC29A1, SLC29A3,
SLC2A1, SLC2A5, SLC30A6, SLC30A7, SLC31A1, SLC33A1, SLC33A2, SLC34A1, SLC35A2, SLC35A3, SLC35A4, SLC35B1, SLC35B2, SLC35B3, SLC35E1, SLC35E4, SLC35F2, SLC35F5, SLC35H1, SLC37A2, SLC37A3, SLC38A1, SLC38A10, SLC38A2, SLC39A11,
SLC39A13, SLC39A14, SLC39A3, SLC39A6, SLC39A7, SLC39A8, SLC41A2, SLC43A3, SLC44A1, SLC45A4, SLC4A1AP, SLC4A4, SLC4A5, SLC4A8, SLC50A1, SLC51A, SLC5A11, SLC5A2, SLC60A1, SLC60A2, SLC6A16, SLC6A19, SLC6A6, SLC71A1, SLC71A2,
SLC71A3P, SLC75A1, SLC7A11, SLC7A4, SLC7A7, SLC9A1, SLC9A6, SLC9A7, SLC9A8, SLC9A9, SLCO3A1, SLF1, SLF2, SLFN11, SLFN12L, SLFN13, SLFN5, SLITRK1, SLTM, SLU7, SLX4, SLX4IP, SLX9, SMAD2, SMAD3,
SMAD7, SMAP2, SMARCA2, SMARCA5, SMARCAD1, SMARCC1, SMARCC2, SMARCD2, SMC6, SMCO4, SMCR8, SMG1, SMG5, SMG6, SMG7, SMG8, SMG9, SMIM1, SMIM14, SMIM15, SMIM19, SMIM20, SMIM36, SMIM8, SMLR1,
SMPD1, SMPD2, SMPD4, SMTN, SMU1, SMUG1, SNAI1, SNAP23, SNAP29, SNAP47, SNAPC3, SNAPC5, SNF8, SNIP1, SNRNP200, SNRNP27, SNRNP35, SNRNP70, SNRPA, SNRPA1, SNRPB, SNRPB2, SNRPC, SNRPD1, SNRPD3,
SNRPE, SNRPG, SNTB2, SNTG2, SNTN, SNU13, SNUPN, SNX1, SNX10, SNX11, SNX13, SNX14, SNX18, SNX20, SNX25, SNX29, SNX3, SNX33, SNX5, SNX8, SOCS2, SOCS4, SOD2, SORBS1, SORBS3,
SORL1, SORT1, SOS1, SOS2, SOST, SOX6, SOX7, SP100, SP110, SP140, SP140L, SP3, SP4, SP5, SPACA3, SPACA6, SPAG1, SPAG5, SPAG7, SPAG8, SPAG9, SPART, SPAST, SPATA1, SPATA12,
SPATA13, SPATA2L, SPATA4, SPATC1, SPECC1, SPEM2, SPG11, SPG21, SPG7, SPHK2, SPIN4, SPMIP4, SPN, SPNS1, SPOP, SPOPL, SPPL2A, SPPL3, SPRED1, SPRED2, SPRING, SPRR2A, SPRY1, SPRY2, SPRYD3,
SPRYD4, SPSB2, SPTBN5, SPTLC2, SPTSSA, SPTY2D1, SRA1, SRBD1, SRCAP, SRD5A1, SREBF1, SREK1IP1, SRF, SRFBP1, SRGAP2C, SRGAP3, SRGN, SRI, SRP19, SRP54, SRP68, SRPRA, SRRD, SRRM3, SRRT,
SRSF1, SRSF11, SRSF2, SRSF3, SRSF4, SRSF5, SRSF7, SRSF8, SRSF9, SRXN1, SS18, SSB, SSBP1, SSBP2, SSBP3, SSBP4, SSC5D, SSH1, SSH2, SSR1, SSU72, SSX2IP, ST3GAL1, ST3GAL2, ST3GAL5,
ST3GAL6, ST6GAL1, ST6GALNAC4, ST7, ST7L, ST8SIA1, ST8SIA4, STAC3, STAG1, STAG2, STAG3, STAM2, STAMBPL1, STAP1, STAP2, STAR, STARD3NL, STAT1, STAT2, STAT3, STAT6, STAU1, STIM1, STIM2, STING1,
STK10, STK11IP, STK17A, STK17B, STK24, STK35, STK36, STK38, STK38L, STK4, STK40, STKLD1, STMN3, STMP1, STOM, STOML2, STON2, STPG1, STRADA, STRADB, STRIP1, STRN, STRN3, STX10, STX11,
STX12, STX16, STX16-NPEPL1, STX18, STX1A, STX3, STX6, STX7, STXBP5, STYK1, STYXL1, SUB1, SUCLG2, SUCNR1, SUDS3, SUGCT, SUGT1, SULF2, SULT1E1, SUMF1, SUMO1, SUN2, SUPT16H, SUPT4H1, SUPT5H,
SUPT6H, SUPT7L, SURF4, SUSD1, SWAP70, SYCP2L, SYF2, SYK, SYMPK, SYNCRIP, SYNE1, SYNE2, SYNGAP1, SYNGR3, SYNJ1, SYNJ2BP, SYNJ2BP-COX16, SYNPO2L, SYNPR, SYNRG, SYS1-DBNDD2, SYT17, SYT6, SYTL1, SYTL3,
SYVN1, SZRD1, TAB3, TACC1, TACC3, TACO1, TACR2, TACSTD2, TADA3, TAF1, TAF10, TAF11, TAF12, TAF13, TAF15, TAF1A, TAF1B, TAF1C, TAF1D, TAF2, TAF3, TAF5, TAF7, TAF8, TAF9,
TAFA2, TAGAP, TAGLN2, TAL1, TANK, TAOK1, TAP1, TAP2, TAPBP, TAPBPL, TAPT1, TARS1, TARS2, TAS1R1, TASL, TASOR2, TATDN1, TATDN3, TBC1D1, TBC1D10A, TBC1D10B, TBC1D10C, TBC1D13, TBC1D14, TBC1D15,
TBC1D19, TBC1D22A, TBC1D4, TBC1D5, TBC1D8B, TBC1D9, TBCD, TBCE, TBCK, TBL1X, TBL1XR1, TBL3, TBPL1, TBX1, TBX18, TBX2, TBX4, TBX6, TBXA2R, TBXAS1, TCEA1, TCEA2, TCEANC2, TCF12, TCF3,
TCF7, TCHHL1, TCHP, TCL1A, TCP11, TCP11L1, TCP11L2, TCTN1, TCTN3, TDP1, TDP2, TDRD7, TEC, TECPR2, TECR, TEFM, TENT4A, TENT4B, TENT5A, TEP1, TESPA1, TET2, TET3, TEX10, TEX14,
TEX22, TEX261, TFAM, TFAP4, TFB2M, TFDP2, TFEB, TFEC, TFG, TG, TGFB1, TGFB3, TGFBR1, TGFBR3, TGIF1, TGM5, TGOLN2, TGS1, THADA, THAP1, THAP12, THAP5, THAP6, THAP7, THAP9,
THBS4, THEM4, THG1L, THOC1, THOC2, THOC5, THOC7, THRAP3, THUMPD3, TIAL1, TICAM1, TICAM2, TIFA, TIGD1, TIGD2, TIGD4, TIGD6, TIGD7, TIGIT, TIMM10, TIMM10B, TIMM17A, TIMM22, TIMM23, TIMM23B,
TIMM29, TIMM8B, TIMM9, TIMMDC1, TIMP1, TINCR, TINF2, TIPARP, TIPE1, TIPRL, TJP3, TK2, TKTL2, TLCD1, TLCD3B, TLDC2, TLE2, TLE3, TLE4, TLE5, TLK1, TLK2, TLN1, TLN2, TLNRD1,
TLR1, TLR10, TLR4, TLR5, TLR6, TM2D1, TM2D3, TM7SF3, TM9SF2, TM9SF3, TMA16, TMBIM1, TMBIM4, TMBIM6, TMC4, TMC6, TMC8, TMCO1, TMCO4, TMCO6, TMED2, TMED4, TMED5, TMED7, TMEM101,
TMEM116, TMEM123, TMEM126B, TMEM127, TMEM128, TMEM131L, TMEM138, TMEM140, TMEM14C, TMEM150A, TMEM150B, TMEM154, TMEM156, TMEM161B, TMEM165, TMEM167A, TMEM167B, TMEM170A, TMEM179B, TMEM186, TMEM198, TMEM201, TMEM208, TMEM214, TMEM216,
TMEM217, TMEM222, TMEM229B, TMEM230, TMEM232, TMEM234, TMEM238, TMEM242, TMEM243, TMEM245, TMEM248, TMEM250, TMEM259, TMEM267, TMEM268, TMEM273, TMEM33, TMEM35B, TMEM39A, TMEM40, TMEM41A, TMEM41B, TMEM43, TMEM44, TMEM53,
TMEM59, TMEM60, TMEM62, TMEM63A, TMEM68, TMEM69, TMEM70, TMEM79, TMEM80, TMEM87A, TMEM87B, TMEM91, TMIGD3, TMOD1, TMPRSS13, TMPRSS3, TMSB10, TMSB4X, TMTC3, TMX3, TMX4, TNC, TNF, TNFAIP2, TNFAIP3,
TNFAIP8, TNFRSF10A, TNFRSF10B, TNFRSF10C, TNFRSF10D, TNFRSF11A, TNFRSF13B, TNFRSF14, TNFRSF17, TNFRSF19, TNFRSF1A, TNFSF10, TNFSF11, TNFSF12, TNFSF13, TNFSF13B, TNFSF14, TNFSF15, TNFSF4, TNFSF9, TNIK, TNIP1, TNIP2, TNIP3, TNKS,
TNKS2, TNNI2, TNNI3, TNPO1, TNPO3, TNRC6B, TNRC6C, TNS2, TNS4, TOB1, TOB2, TOGARAM1, TOMM22, TOMM40, TOMM6, TOMM7, TOP2A, TOP3A, TOP3B, TOPBP1, TOPORS, TOR1AIP1, TOR3A, TOR4A, TP53,
TP53TG5, TP63, TPD52L2, TPK1, TPM3, TPM4, TPMT, TPP2, TPR, TPRG1L, TPRKB, TPT1, TRA2A, TRA2B, TRABD, TRABD2A, TRAC, TRAF1, TRAF2, TRAF3IP2, TRAF3IP3, TRAF4, TRAF6, TRAF7, TRAJ10,
TRAJ11, TRAJ12, TRAJ22, TRAJ27, TRAJ28, TRAJ31, TRAJ34, TRAJ41, TRAJ42, TRAJ43, TRAJ44, TRAJ45, TRAJ46, TRAJ47, TRAJ48, TRAJ49, TRAJ6, TRAJ7, TRAK1, TRAK2, TRAM1, TRAM2, TRAPPC10, TRAPPC12, TRAPPC13,
TRAPPC14, TRAPPC2, TRAPPC2B, TRAPPC3, TRAPPC4, TRAPPC5, TRAPPC6A, TRAPPC8, TRAPPC9, TRBV29-1, TRDMT1, TRERF1, TREX1, TRGV8, TRIAP1, TRIB1, TRIB3, TRIM11, TRIM13, TRIM21, TRIM22, TRIM23, TRIM25, TRIM26, TRIM31,
TRIM33, TRIM34, TRIM35, TRIM37, TRIM38, TRIM4, TRIM40, TRIM41, TRIM44, TRIM46, TRIM47, TRIM52, TRIM56, TRIM59, TRIM6-TRIM34, TRIM67, TRIM69, TRIM7, TRIP10, TRIP12, TRIP4, TRMO, TRMT1, TRMT10A, TRMT10C,
TRMT11, TRMT112, TRMT13, TRMT2A, TRMT6, TRMT61A, TRMU, TRNAU1AP, TRNT1, TRPC4AP, TRPM4, TRPT1, TRPV3, TRUB2, TSACC, TSC1, TSC22D1, TSC22D4, TSEN15, TSEN34, TSEN54, TSG101, TSGA10, TSHZ1, TSLIG1,
TSLIG3B, TSLIG3C, TSN, TSPAN1, TSPAN10, TSPAN17, TSPAN31, TSPAN4, TSPOAP1, TSR2, TSR3, TSSC4, TSSK3, TSSK6, TSTD1, TSTD2, TTC1, TTC13, TTC14, TTC21B, TTC22, TTC3, TTC31, TTC33, TTC38,
TTC39A, TTC39C, TTC4, TTC5, TTC6, TTC7A, TTC9, TTC9C, TTF1, TTF2, TTI2, TTLL1, TTLL10, TTLL12, TTLL4, TTPAL, TTYH1, TTYH2, TTYH3, TUBA1B, TUBA1C, TUBA4A, TUBB2A, TUBD1, TUBGCP3,
TUFM, TUFT1, TUSC2, TUT1, TUT7, TVP23A, TVP23B, TWF1, TXLNA, TXLNB, TXN2, TXNDC11, TXNDC12, TXNDC17, TXNDC9, TXNIP, TXNRD1, TYK2, TYMP, TYROBP, TYW3, TYW5, TZMP1, U2AF2, U2SURP,
UACA, UBA1, UBA2, UBA7, UBAC2, UBALD1, UBALD2, UBAP2, UBAP2L, UBC, UBE2B, UBE2D1, UBE2D2, UBE2D3, UBE2E1, UBE2F, UBE2F-SCLY, UBE2H, UBE2L3, UBE2M, UBE2Q1, UBE2Q2, UBE2R2, UBE2S, UBE2W,
UBE2Z, UBE3B, UBE4A, UBE4B, UBFD1, UBL3, UBL5, UBL7, UBLCP1, UBN2, UBOX5, UBQLN1, UBQLN4, UBR1, UBR5, UBR7, UBTF, UBXN1, UBXN10, UBXN2A, UBXN6, UBXN8, UCHL5, UCKL1, UEVLD,
UFL1, UFSP1, UGCG, UGDH, UGGT1, UHRF2, ULBP2, ULK3, ULK4, UMAD1, UMODL1, UNC119, UNC13D, UNC45A, UNC50, UNC93B1, UNK, UPF1, UPF2, UPF3A, UPP1, UPP2, UPRT, UQCC1, UQCC6,
UQCRQ, URB1, URM1, USE1, USF1, USF2, USP1, USP11, USP14, USP15, USP22, USP27X, USP28, USP3, USP30, USP32, USP33, USP34, USP36, USP37, USP38, USP39, USP4, USP42, USP53,
USP54, USP6NL, USP8, USP9X, USPL1, UST, UTP11, UTP14A, UTP18, UTP23, UTP3, UTP6, UTRN, UTS2B, UTS2R, UVRAG, VAMP2, VAMP3, VAMP4, VAMP5, VAMP8, VAPA, VARS1, VARS2, VASP,
VAV1, VAV3, VCAM1, VCF1, VCF2, VCPIP1, VDAC1, VDR, VGLL4, VILL, VIM, VIPAS39, VIRMA, VLDLR, VMA12, VMP1, VOPP1, VPS13B, VPS13C, VPS13D, VPS16, VPS25, VPS26C, VPS28, VPS29,
VPS33B, VPS35L, VPS36, VPS37B, VPS41, VPS4B, VPS50, VPS51, VPS52, VPS53, VPS72, VPS9D1, VRK2, VRTN, VTA1, VTI1A, VWA1, VWA7, VWA8, VWC2, WARS1, WAS, WASHC5, WASL, WBP1L,
WBP2, WBP4, WDFY2, WDFY3, WDFY4, WDHD1, WDPCP, WDR1, WDR11, WDR12, WDR24, WDR25, WDR26, WDR27, WDR3, WDR31, WDR36, WDR37, WDR41, WDR44, WDR45, WDR47, WDR55, WDR5B, WDR70,
WDR72, WDR74, WDR75, WDR82, WDR83, WDR89, WDR91, WDTC1, WFDC3, WHR1, WIPF1, WIPF2, WNK1, WNT1, WNT10A, WNT2B, WRAP53, WRAP73, WTAP, WWOX, WWP2, WWTR1, XAF1, XIAP, XKR6,
XKR9, XPC, XPNPEP2, XPO6, XRCC4, XRCC5, XRN1, XRN2, XTBD1, XXYLT1, XYLT1, YARS1, YBEY, YBX3, YDJC, YES1, YIF1B, YIPF1, YIPF2, YIPF3, YIPF4, YJU2, YJU2B, YKT6, YME1L1,
YRDC, YTHDF1, YTHDF2, YTHDF3, YWHAB, YWHAG, YWHAZ, YY1, ZAR1L, ZBBX, ZBED11, ZBED5, ZBED8L, ZBP1, ZBTB1, ZBTB11, ZBTB12, ZBTB14, ZBTB17, ZBTB20, ZBTB22, ZBTB25, ZBTB26, ZBTB32, ZBTB34,
ZBTB35, ZBTB37, ZBTB38, ZBTB4, ZBTB40, ZBTB43, ZBTB45, ZBTB47, ZBTB6, ZBTB7A, ZBTB7B, ZC2HC1A, ZC2HC1C, ZC3H10, ZC3H12A, ZC3H12C, ZC3H12D, ZC3H18, ZC3H4, ZC3H6, ZC3H7A, ZC3HAV1, ZC3HC1, ZCCHC10, ZCCHC2,
ZCCHC4, ZCCHC7, ZCCHC9, ZCWPW1, ZCWPW2, ZDHHC18, ZDHHC21, ZDHHC4, ZDHHC6, ZDHHC8, ZEB1, ZEB2, ZER1, ZFAND3, ZFAT, ZFHX4, ZFP1, ZFP36L1, ZFP62, ZFP64, ZFP69, ZFP91, ZFP91-CNTF, ZFPL1, ZFPM1,
ZFYVE26, ZFYVE9, ZG16B, ZGPAT, ZGRF1, ZKSCAN1, ZKSCAN2, ZKSCAN3, ZKSCAN4, ZKSCAN5, ZKSCAN7, ZMAT3, ZMIZ1, ZMPSTE24, ZMYM1, ZMYM5, ZMYND8, ZNF101, ZNF106, ZNF114, ZNF121, ZNF140, ZNF142, ZNF148, ZNF155,
ZNF160, ZNF165, ZNF175, ZNF180, ZNF181, ZNF19, ZNF195, ZNF197, ZNF2, ZNF200, ZNF212, ZNF217, ZNF221, ZNF224, ZNF225, ZNF226, ZNF227, ZNF234, ZNF235, ZNF236, ZNF24, ZNF250, ZNF251, ZNF263, ZNF266,
ZNF274, ZNF276, ZNF280C, ZNF280D, ZNF282, ZNF284, ZNF292, ZNF3, ZNF302, ZNF311, ZNF318, ZNF321P, ZNF331, ZNF333, ZNF335, ZNF33A, ZNF34, ZNF343, ZNF35, ZNF354B, ZNF366, ZNF367, ZNF383, ZNF384, ZNF385A,
ZNF391, ZNF394, ZNF397, ZNF398, ZNF407, ZNF408, ZNF41, ZNF410, ZNF414, ZNF425, ZNF432, ZNF438, ZNF446, ZNF45, ZNF451, ZNF460, ZNF48, ZNF484, ZNF487, ZNF490, ZNF497, ZNF501, ZNF506, ZNF510, ZNF512,
ZNF512B, ZNF513, ZNF514, ZNF518A, ZNF524, ZNF528, ZNF529, ZNF549, ZNF551, ZNF554, ZNF557, ZNF558, ZNF561, ZNF564, ZNF569, ZNF570, ZNF578, ZNF579, ZNF580, ZNF581, ZNF582, ZNF593, ZNF594, ZNF595, ZNF596,
ZNF597, ZNF598, ZNF609, ZNF610, ZNF622, ZNF623, ZNF627, ZNF629, ZNF641, ZNF644, ZNF646, ZNF654, ZNF655, ZNF665, ZNF668, ZNF669, ZNF670, ZNF670-ZNF695, ZNF684, ZNF696, ZNF697, ZNF700, ZNF706, ZNF707, ZNF709,
ZNF710, ZNF721, ZNF738, ZNF740, ZNF75A, ZNF76, ZNF768, ZNF775, ZNF780A, ZNF780B, ZNF783, ZNF784, ZNF785, ZNF786, ZNF787, ZNF79, ZNF791, ZNF792, ZNF800, ZNF808, ZNF816, ZNF821, ZNF827, ZNF841, ZNF843,
ZNF846, ZNF850, ZNF888, ZNF91, ZNFX1, ZNHIT6, ZNRD2, ZNRF1, ZNRF2, ZPBP, ZPBP2, ZPR1, ZRANB2, ZRANB3, ZSCAN12, ZSCAN21, ZSCAN25, ZSCAN26, ZSCAN30, ZSCAN31, ZSCAN9, ZSWIM5, ZSWIM6, ZSWIM7, ZWILCH,
ZYX, ZZZ3
